Organism: Homo sapiens
Source: Enrichr library Orphanet Augmented 2021
Set type: genes associated with a disease
Resource: http://www.orphadata.org/

Genes (101):
GPR161, ADGRL2, RBFOX2, PLEKHA5, CDC42BPA, NCKAP1, LRP4, LRIG3, RAI14, PLS3, FIGN, DZIP1, LIMCH1, MARK1, TEAD1, DST, GULP1, SMARCA1, EGFR, CHST3, PCDHB10, PCDHB15, IL17RD, KIAA1217, MAGI1,
ANTXR1, FHOD3, RND3, PCDHB12, CACNA2D1, TENM3, ADGRA3, LRRC49, DOCK1, RASAL2, LIFR, TACC2, KIRREL1, MID1, NFIB, MAP1B, DDAH1, PTPN21, MYO10, LRP6, TANC1, GLI3, DOCK7, PHLDB1, PLCB4,
PFN2, ZFHX4, APBB2, ANK2, AMOTL2, TUSC3, TRIM2, FERMT2, AADAT, CAP2, PTK2, LARP6, DCLK1, FNBP1L, EPB41L1, SHROOM3, DPYSL3, ENAH, ROBO1, ITSN1, ZNF532, MPDZ, SHROOM2, RASSF8, PCLO,
CSRNP3, SERTAD4, PPP2R3A, EFNB2, MMP16, GNG12, KIAA1549, STOX2, RNF150, ZNF462, PTPN14, YAP1, DENND2B, PCDH7, NAV2, TJP1, FAM171B, PARD3B, DAB2IP, PPFIBP1, NUAK1, FRAS1, PTPRG, FAT1, PRICKLE2,
CTTNBP2NL

Gene set: Metopic ridging-ptosis-facial dysmorphism syndrome ORPHA:502430
